Organism: Mus musculus
Source: PathWhiz, Enrichment Map gene sets
Note: members projected from human orthologs

Genes (6):
- Ace (angiotensin I converting enzyme)
- Agt (angiotensinogen)
- Agtr1a (angiotensin II receptor, type 1a)
- Gnaq (guanine nucleotide binding protein, alpha q polypeptide)
- Gnb1 (guanine nucleotide binding protein (G protein), beta 1)
- Gng2 (guanine nucleotide binding protein (G protein), gamma 2)

Pathway: Losartan Action Pathway
Identifier: PW000282
